CENPE (Homo sapiens): relations recorded in curated interaction databases

CENPE interacts with ADARB2 (IntAct/BioGRID) [PMID 26496610]; ATF2 (BIND) [PMID 15546613]; AURKA (BioGRID) [PMID 32989298]; BFSP2 (IntAct/BioGRID) [PMID 28514442, 33961781]; BICD1 (BioGRID) [PMID 28718761]; BICD2 (BioGRID) [PMID 28718761]; BMI1 (IntAct) [PMID 34316702]; BUB1 (BioGRID) [PMID 9914370]; BUB1B (IntAct/BioGRID/HPRD) [PMID 9763420, 10477750, 20237434, 27694884]; CBX2 (IntAct/BioGRID) [PMID 21282530]; CBX4 (BioGRID) [PMID 21282530]; CCND1 (IntAct) [PMID 28160558]; CENPF (IntAct/HPRD) [PMID 9763420]; CEP131 (IntAct/BioGRID) [PMID 26496610]; CHUK (BIND) [PMID 15494311]; CLASP1 (BioGRID) [PMID 35271311]; CLASP2 (IntAct/BioGRID) [PMID 26496610, 35271311]; CLK1 (BioGRID) [PMID 26167880]; CUL1 (BioGRID) [PMID 19779646]; DCTN1 (BioGRID) [PMID 34079125]; DET1 (BioGRID) [PMID 37689310]; DHFR2 (BioGRID) [PMID 34079125]; DNAJB1 (BioGRID) [PMID 19779646]; DUX1 (IntAct/BioGRID) [PMID 26816005]; DUX5 (BioGRID) [PMID 26816005].
CENPE interacts with DYNC1I2 (BioGRID) [PMID 28718761, 34079125]; E2F1 (BIND) [PMID 11799067]; E2F4 (BIND) [PMID 10766737, 11799067, 15525513, 15782160]; EP300 (BIND) [PMID 15315758, 15494311]; FANCA (BioGRID) [PMID 19779646]; H3-3A (BIND) [PMID 15616580]; H3-3B (BIND) [PMID 15616580]; H3-4 (BIND) [PMID 15494311]; H4C1 (BIND) [PMID 15616580]; H4C11 (BIND) [PMID 15616580]; H4C12 (BIND) [PMID 15616580]; H4C13 (BIND) [PMID 15616580]; H4C14 (BIND) [PMID 15616580]; H4C15 (BIND) [PMID 15616580]; H4C16 (BIND) [PMID 15616580]; H4C2 (BIND) [PMID 15616580]; H4C3 (BIND) [PMID 15616580]; H4C4 (BIND) [PMID 15616580]; H4C5 (BIND) [PMID 15616580]; H4C6 (BIND) [PMID 15616580]; H4C8 (BIND) [PMID 15616580]; H4C9 (BIND) [PMID 15616580]; HDAC3 (BIND) [PMID 15494311]; HOOK2 (IntAct) [PMID 34882091]; IKBKB (BIND) [PMID 15494311].
CENPE interacts with IPO5 (BioGRID) [PMID 35271311]; IRF3 (BIND) [PMID 15315758, 15502848]; JUN (BIND) [PMID 15546613]; KIF20A (BioGRID) [PMID 31586073]; KIF4A (IntAct) [PMID 28160558]; KTN1 (IntAct/BioGRID) [PMID 30021884]; LMO1 (BioGRID) [PMID 33961781]; LRPPRC (IntAct/BioGRID) [PMID 26496610]; MAD1L1 (IntAct/DIP) [PMID 26258632]; MAD2L1 (DIP) [PMID 26258632]; MAPK1 (BioGRID) [PMID 9744883]; MAPRE1 (BioGRID) [PMID 35271311]; MBD1 (BIND) [PMID 14633992]; MBD2 (BIND) [PMID 14633992]; MECP2 (BIND) [PMID 14633992]; MED4 (BioGRID) [PMID 33961781]; MISP (IntAct/BioGRID) [PMID 26496610]; MRPL24 (IntAct/BioGRID) [PMID 26496610]; NCBP3 (IntAct) [PMID 26382858]; NCOR2 (BIND) [PMID 15494311]; NDC80 (IntAct/BioGRID) [PMID 17535814, 34079125]; NEURL4 (IntAct) [PMID 29426014]; NFKB1 (BIND) [PMID 15494311]; NIN (IntAct/BioGRID) [PMID 26638075, 28718761]; NINL (BioGRID) [PMID 28718761].
CENPE interacts with NKAP (BioGRID) [PMID 27694884]; NUF2 (IntAct/BioGRID) [PMID 17535814, 19779646]; OFD1 (IntAct/BioGRID) [PMID 26496610]; PAFAH1B1 (BioGRID) [PMID 34079125]; PCM1 (IntAct/BioGRID) [PMID 26496610, 34079125]; PHF14 (IntAct) [PMID 28160558]; POLR2A (BIND) [PMID 15494311]; PPP1CA (IntAct/BioGRID) [PMID 19389623]; PRC1 (BioGRID) [PMID 15297875, 31586073]; PSMD14 (BioGRID) [PMID 30745168]; PSMD7 (BioGRID) [PMID 26344197]; RABEP1 (BioGRID) [PMID 33961781]; RAE1 (BioGRID) [PMID 29293652]; RBBP7 (BioGRID) [PMID 37689310]; RBL2 (BIND) [PMID 10766737, 15525513]; RELA (BIND) [PMID 15315758, 15494311]; RET (BioGRID) [PMID 26496610, 34079125]; RHOT2 (BioGRID) [PMID 32877691]; RNF123 (BioGRID) [PMID 29676528]; RPL21 (IntAct/BioGRID) [PMID 30021884]; SASS6 (BioGRID) [PMID 34079125]; SEPTIN7 (BioGRID) [PMID 19779646]; SKA1 (IntAct) [PMID 17093495]; SKP1 (BioGRID) [PMID 16682006]; SOCS6 (BioGRID) [PMID 28883622].
CENPE interacts with SPTAN1 (IntAct/BioGRID) [PMID 26496610]; SVIL (IntAct/BioGRID) [PMID 26496610]; SYCE3 (IntAct/BioGRID) [PMID 28514442, 33961781]; SYNE3 (BioGRID) [PMID 34079125]; SYNPO (IntAct/BioGRID) [PMID 26496610]; TP53 (BioGRID) [PMID 32807901]; TP63 (IntAct/BioGRID) [PMID 20085233]; TPM4 (BioGRID) [PMID 26344197]; TRAF4 (BioGRID) [PMID 19779646]; TSN (BioGRID) [PMID 26344197]; UBC (BioGRID) [PMID 23314748]; USP11 (BioGRID) [PMID 29293652]; USP7 (BioGRID) [PMID 36243803]; VIRMA (BioGRID) [PMID 29507755]; WHAMMP3 (BioGRID) [PMID 33961781]; YWHAB (BioGRID) [PMID 35271311]; YWHAE (BioGRID) [PMID 26344197].